Organism: Drosophila melanogaster
Source: Alliance of Genome Resources disease annotations
Evidence codes: IEA electronic annotation

Associated genes (1):
- ppl (pumpless): implicated via orthology, IEA based on GCSH (Hsa)

Disease: multiple mitochondrial dysfunctions syndrome 7
A multiple mitochondrial dysfunctions syndrome characterized by a clinical spectrum ranging from neonatal fatal glycine encephalopathy to an attenuated phenotype of developmental delay, behavioral problems, limited epilepsy, and variable movement problems that has material basis in homozygous or compound heterozygous mutation in the GCSH gene on chromosome 16q23.
Identifier: DOID:0070733
Synonyms: GCSH-related condition; MMDS7
Parent terms: is a autosomal recessive disease; is a multiple mitochondrial dysfunctions syndrome
